# MAP3K6 human kinase ARCHS4 coexpression

Organism: Homo sapiens
Source: Enrichr library ARCHS4 Kinases Coexp
Set type: genes whose expression correlates most with the named gene across public RNA-seq samples
Resource: http://amp.pharm.mssm.edu/archs4

Genes (299):
ABL1, ACADVL, ACAP3, ACTN1, ACTN4, ADAM15, ADGRA2, AEBP1, AGRN, AKT1, AKT1S1, AL513122.2, ALS2CL, AMOTL2, ANAPC2, ANGPTL2, ANKRD52, ANXA11, AQP1, ARFGAP1, ARHGAP23, ARHGDIA, ARHGEF17, ATN1, BCAR1,
BCL9L, BMP1, BOK, BTBD2, C1QTNF1, CAPN1, CAPN2, CAPNS1, CASKIN2, CAV2, CAVIN1, CD151, CD81, CDC42BPB, CDC42EP1, CENPB, CEP170B, CHPF, CIC, CLCN7, CLPTM1, CLTB, CLUH, CNOT12, COL16A1,
COL6A1, COL6A2, CPSF1, CPTP, CRACR2B, CRTAP, CSRP1, CTIF, CUEDC1, CYB5R3, CYTH3, DAB2IP, DAPK3, DMPK, DNM2, DVL1, DVL3, ECE1, EHD2, ELMO3, EMILIN1, EML3, EMP1, ENG, EPAS1,
EPHB4, EPS8L2, ERF, EVA1B, EVPL, FASN, FASTK, FBLN2, FBXW5, FHIP2B, FKBP10, FLII, FLNA, FSTL3, FURIN, FZR1, GAA, GANAB, GAS2L1, GAS6, GIPC1, GNB2, GPC1, GPIHBP1, GRINA,
H6PD, HDLBP, HR, HSF1, HSPA12B, HSPG2, IDUA, IFFO2, IGFBP4, IL17RC, IL34, INF2, INPPL1, INTS1, ITGA7, ITGB5, ITPKC, ITPR3, JAG2, JUP, KANK2, KIF1C, KIFC2, KIRREL1, LAMA5,
LAMB2, LAMC1, LAMP1, LMF2, LMNA, LRFN4, LRP1, LRP10, LRP5, LTBP2, LTBP3, LTBP4, LTBR, LYPD3, LZTS2, MAFK, MAN1B1, MAP3K11, MAP4, MAP7D1, MAPKAPK2, MAST2, MED15, MEGF6, MGAT4B,
MGLL, MICALL1, MICALL2, MINK1, MOGS, MPRIP, MRC2, MROH1, MXD4, MXRA8, MYH9, MYL9, MYOF, NACC1, NBL1, NCOR2, NDST1, NELFB, NFE2L1, NFIC, NHERF2, NHSL3, NIBAN2, NOTCH3, NPR1,
NUCB1, NUMA1, OGDH, OPLAH, OSBPL5, P4HB, PCNX3, PDGFRB, PDXK, PHLDA3, PIEZO1, PIP5K1C, PKD1, PKD1P1, PKP1, PKP3, PLD2, PLEC, PLEKHM2, PLEKHN1, PLOD1, PLXNA1, PLXNB2, PLXND1, PNPLA2,
PNPLA6, PPARD, PPL, PPP1R12C, PPP1R13L, PRKACA, PROM2, PTPA, PTPN23, PTPRF, PTPRU, PXDC1, PXN, RAB1B, RABL6, RAPGEF3, RARG, REXO1, RHBDF1, RIPOR1, RNH1, RP11-958N24.1, RPS6KA4, RRAS, RRBP1,
RUSF1, RXRA, SACK1H, SBF1, SBNO2, SCAF1, SCARF2, SCRIB, SCYL1, SDF4, SELENON, SEMA3F, SERINC2, SFN, SH3GL1, SH3GLB2, SH3PXD2A, SHC1, SIN3B, SIX5, SKI, SLC12A4, SLC2A4RG, SLC38A10, SLC39A7,
SLC4A2, SLC9A1, SMTN, SNED1, SNRNP70, SNX33, SNX9, SOD3, SORBS3, SREBF1, SSH3, STRN4, SYDE1, TAF1C, TAOK2, TBC1D16, TBC1D9B, TEAD3, TFE3, TGFBR2, TIMP2, TLN1, TMEM184B, TMEM214, TMEM259,
TMEM63B, TNRC18, TNS1, TNS2, TNXB, TOM1L2, TPCN1, TRAF7, TRIM29, TRIM8, TRIP10, TSC2, TSPAN4, TSPAN9, UBTD1, UPF1, VASN, YKT6, ZBTB7B, ZC3H7B, ZDHHC5, ZDHHC8, ZNF865, ZSWIM8
